Organism: Schizosaccharomyces pombe
Source: PomBase single-locus phenotype annotations

Genes whose perturbation gives this phenotype (2):
- pap1 (DNA-binding transcription factor, oxidative stress-responsive Pap1/Caf3): pap1delta (deletion, cell growth assay) PMID:9585505; pap1delta (deletion, cell growth assay) PMID:11129048
- sty1 (mitogen-activated protein kinase Sty1): sty1delta (deletion, cell growth assay) PMID:9585505

Phenotype: sensitive to anisomycin
A phenotype observed in the vegetative growth phase of the life cycle in which cells show increased sensitivity to anisomycin. Cells stop growing (and may die) at a concentration of anisomycin that allows wild type cells to grow.
Identifier: FYPO:0000798
Synonyms: hypersensitive to anisomycin; sensitive to anisomycin during vegetative growth
Parent terms: is a increased sensitivity to chemical during vegetative growth
